UTP binding
Bos taurus, Gene Ontology annotations

Binding to UTP, uridine 5'-triphosphate.

Identifier: GO:0002134
Parent terms: is a pyrimidine ribonucleotide binding; is a anion binding
Aspect: molecular function
Evidence codes: IEA electronic annotation

Genes annotated directly (1):
- MTPAP (mitochondrial poly(A) polymerase): enables, IEA
